Organism: Mus musculus
Source: Gene Ontology annotations
Aspect: biological process
Evidence codes: IMP mutant phenotype

Genes annotated directly (1):
- Slc16a1 (solute carrier family 16 (monocarboxylic acid transporters), member 1): involved in, IMP PMID:24367518

GO term: behavioral response to nutrient
Any process that results in a change in the behavior of an organism as a result of a nutrient stimulus.
Identifier: GO:0051780
Synonyms: behavioural response to nutrient
Parent terms: is a behavior; part of response to nutrient
